Organism: Mus musculus
Source: miEAA, NPInter mature

microRNAs (10):
- mmu-miR-19a-3p
- mmu-miR-717
- mmu-miR-7a-1-3p
- mmu-miR-142a-3p
- mmu-miR-6240
- mmu-miR-9-3p
- mmu-miR-495-3p
- mmu-miR-1192
- mmu-miR-694
- mmu-miR-669d-5p

microRNA set: Laptm4a
